ascorbate and aldarate metabolic pathway
Rattus norvegicus, Rat Genome Database Pathway Ontology annotations

Those metabolic reactions involved in the synthesis, utilization and/or degradation of ascorbate and aldarate, as depicted in the KEGG diagram.

Identifier: PW:0000062
Parent terms: is a carbohydrate metabolic pathway
Evidence codes: IEA electronic annotation

Genes annotated directly: IEA from KEGG (24):
Aldh1a1, Aldh1a7, Aldh1b1, Aldh2, Aldh3a2, Aldh7a1, Aldh9a1, Gulo, Miox, Rgn, Ugdh, Ugt1a1, Ugt1a2, Ugt1a3, Ugt1a5, Ugt1a6a, Ugt1a7c, Ugt1a8, Ugt1a9, Ugt2a1, Ugt2a3, Ugt2b, Ugt2b1, Ugt2b37
